Disease: developmental and epileptic encephalopathy 19
Species: Homo sapiens
Database: Rat Genome Database disease ontology annotations
Description: A developmental and epileptic encephalopathy characterized by onset of seizures in the first year of life and mild to moderate impaired intellectual development that has material basis in heterozygous mutation in the GABRA1 gene on chromosome 5q34.
Identifier: DOID:0080431
Synonyms: DEE19; early infantile epileptic encephalopathy 19; EIEE19
Parent terms: is a early infantile epileptic encephalopathy; is a autosomal dominant disease; is a developmental and epileptic encephalopathy
Evidence codes: IAGP association of genotype and phenotype

Genes annotated directly (1):
- GABRA1 (gamma-aminobutyric acid type A receptor subunit alpha1): IAGP from ClinVar; IAGP from OMIM; IAGP from ClinVar PMID:16718694; 6 more
